G protein-coupled receptor signaling pathway (GO:0007186)
Sus scrofa, miEAA, GO Annotations indirect mature

microRNAs (1):
- ssc-miR-361-3p
